# DNA polymerase binding

Organism: Macaca mulatta
Source: Gene Ontology annotations
Aspect: molecular function
Evidence codes: IBA biological aspect of ancestor; IEA electronic annotation

Binding to a DNA polymerase.

Genes annotated directly (3):
- RTEL1 (regulator of telomere elongation helicase 1): enables, IBA; IEA
- LOC716070: enables, IBA; IEA
- CDT1 (chromatin licensing and DNA replication factor 1): enables, IBA

Genes annotated directly: enables, IEA (17):
ACD, CDK2AP1, FANCI, HSP90AA1, HSP90AB1, LONP1, NABP2, NAT10, NHEJ1, PAXX, PCNA, POLD2, POLG2, PTGES3, RAD51, SMARCA4, SMG6

Identifier: GO:0070182
Parent terms: is a enzyme binding
